# substrate localization to autophagosome

Organism: Schizosaccharomyces pombe
Source: Gene Ontology annotations
Aspect: biological process
Evidence codes: IEA electronic annotation

The localization process by which an autophagic substrate is delivered to a forming autophagosome.

Genes annotated directly: involved in, IEA (4):
- atg43 (mitophagy receptor Atg43)
- epr1 (ATPase co-chaperone protein)
- phb1 (prohibitin Phb1)
- phb2 (prohibitin Phb2)

Identifier: GO:0061753
Synonyms: substrate sequestration to autophagosome; substrate sequestration to phagophore
Parent terms: is a establishment of localization in cell; part of autophagosome assembly
